# mRNA stabilization

Organism: Caenorhabditis elegans
Source: Gene Ontology annotations
Aspect: biological process
Evidence codes: IBA biological aspect of ancestor; IEA electronic annotation; ISS sequence or structural similarity

Prevention of degradation of mRNA molecules. In the absence of compensating changes in other processes, the slowing of mRNA degradation can result in an overall increase in the population of active mRNA molecules.

Genes annotated directly (4):
- tent-5 (polynucleotide adenylyltransferase): involved in, IBA
- larp-1 (La-related protein 1): involved in, IEA
- nrde-2 (Nuclear exosome regulator NRDE2): involved in, ISS
- meic-1 (Gamma-tubulin complex component): involved in, IBA

Further genes annotated to more specific terms (2):
daz-1, imph-1

Identifier: GO:0048255
Parent terms: is a regulation of mRNA stability; is a RNA stabilization; is a negative regulation of mRNA catabolic process
Child terms with annotated genes: CRD-mediated mRNA stabilization (1); 3'-UTR-mediated mRNA stabilization (1)
